Organism: Rattus norvegicus
Source: Alliance of Genome Resources disease annotations
Evidence codes: IEA electronic annotation

Associated genes (1):
- Slitrk6 (SLIT and NTRK-like family, member 6): implicated via orthology, IEA based on SLITRK6 (Hsa), Slitrk6 (Mmu)

Disease: high myopia-sensorineural deafness syndrome
A syndrome characterized by severe myopia and moderate to profound, bilateral, progressive sensorineural hearing loss that has material basis in homozygous or compound heterozygous mutation in the SLITRK6 gene on chromosome 13q31.1.
Identifier: DOID:0111628
Synonyms: deafness and myopia; deafness and myopia syndrome; DFNMYP
Parent terms: is a autosomal recessive disease; is a sensorineural hearing loss; is a syndrome; is a High Myopia; is a Deafness
